# actin monomer binding

Organism: Candida albicans SC5314
Source: Gene Ontology annotations
Aspect: molecular function
Evidence codes: IBA biological aspect of ancestor; IEA electronic annotation

Binding to monomeric actin, also known as G-actin.

Genes annotated directly (4):
- PFY1 (profilin): enables, IBA
- WAL1 (actin-binding protein): enables, IEA
- COF1 (cofilin): enables, IEA
- CAALFM_C206770WA (uncharacterized protein): enables, IBA

Identifier: GO:0003785
Synonyms: G actin binding
Parent terms: is a actin binding
